Organism: Homo sapiens
Source: miEAA, GO Annotations indirect mature

microRNAs (6):
hsa-miR-1260b, hsa-miR-192-5p, hsa-miR-215-5p, hsa-miR-30c-1-3p, hsa-miR-331-3p, hsa-miR-488-3p

microRNA set: cartilage homeostasis (GO:1990079)
